Organism: Candida albicans SC5314
Source: Gene Ontology annotations
Aspect: biological process
Evidence codes: IEP expression pattern; IGI genetic interaction

Genes annotated directly (3):
- TAC1 (Tac1p): acts upstream of or within, IEP PMID:16400181
- CDR2 (Cdr2p): acts upstream of or within, IGI with CGD:CAL0005016 PMID:16400181
- CDR1 (ATP-binding cassette multidrug transporter): acts upstream of or within, IGI with CGD:CAL0003382 PMID:16400181

Further genes annotated to more specific terms (1):
- HSP90 (Hsp90 family chaperone)

GO term: cellular response to steroid hormone stimulus
Any process that results in a change in state or activity of a cell (in terms of movement, secretion, enzyme production, gene expression, etc.) as a result of a steroid hormone stimulus.
Identifier: GO:0071383
Parent terms: is a cellular response to hormone stimulus; is a response to steroid hormone; is a cellular response to lipid
Child terms with annotated genes: steroid hormone receptor signaling pathway (1)
